intercalated disc
Homo sapiens, Harmonizome dataset GO Cellular Component Annotations 2023

A complex cell-cell junction at which myofibrils terminate in cardiomyocytes; mediates mechanical and electrochemical integration between individual cardiomyocytes. The intercalated disc contains regions of tight mechanical attachment (fasciae adherentes and desmosomes) and electrical coupling (gap junctions) between adjacent cells. (Gene Ontology, GO_0014704)

Link: http://amigo.geneontology.org/amigo/term/GO:0014704
Set type: cellular component
Association: gene-cellular component associations from curated gene annotations
Measurement: association by literature curation

Genes (32):
AKAP6, ANK2, ANK3, ATP1B1, CDH2, CTNNA3, CXADR, DES, DLG1, DSC2, DSG2, DSP, FGF13, FXYD1, GJA1, GJA5, GJC1, JUP, KCNA5, NRAP, OBSL1, PAK1, PGM5, PIK3CA, PKP2,
RANGRF, SCN1B, SCN4B, SCN5A, SLC8A1, TMEM65, YWHAH
